Set: Orf virus ORF035 virion core protease
Species: Homo sapiens
Database: Enrichr library Virus-Host PPI P-HIPSTer 2020
Set type: human proteins that interact, or are predicted to interact, with a virus or viral protein
Resource: http://phipster.org/

Genes (40):
- SQSTM1 (sequestosome 1)
- EZR (ezrin)
- NEDD8 (NEDD8 ubiquitin like modifier)
- APP (amyloid beta precursor protein)
- B2M (beta-2-microglobulin)
- SUMO1 (small ubiquitin like modifier 1)
- UBB (ubiquitin B)
- TRIM28 (tripartite motif containing 28)
- MSN (moesin)
- CSNK2A1 (casein kinase 2 alpha 1)
- AP2A1 (adaptor related protein complex 2 subunit alpha 1)
- RPS27A (ribosomal protein S27a)
- GSK3B (glycogen synthase kinase 3 beta)
- SUMO3 (small ubiquitin like modifier 3)
- SRC (SRC proto-oncogene, non-receptor tyrosine kinase)
- ESR1 (estrogen receptor 1)
- EP300 (EP300 lysine acetyltransferase)
- UBC (ubiquitin C)
- STAT1 (signal transducer and activator of transcription 1)
- CDK2 (cyclin dependent kinase 2)
- KIR3DS1 (killer cell immunoglobulin like receptor, three Ig domains and short cytoplasmic tail 1)
- ELAVL1 (ELAV like RNA binding protein 1)
- TMUB2 (transmembrane and ubiquitin like domain containing 2)
- STAT3 (signal transducer and activator of transcription 3)
- FN1 (fibronectin 1)
- BRCA1 (BRCA1 DNA repair associated)
- UBTD1 (ubiquitin domain containing 1)
- GRB2 (growth factor receptor bound protein 2)
- ISG15 (ISG15 ubiquitin like modifier)
- VCAM1 (vascular cell adhesion molecule 1)
- BAG3 (BAG cochaperone 3)
- UBD (ubiquitin like modifier D)
- RAD23B (RAD23 nucleotide excision repair protein B)
- SUMO2 (small ubiquitin like modifier 2)
- TARS1 (threonyl-tRNA synthetase 1)
- CTNNB1 (catenin beta 1)
- ARHGEF4 (Rho guanine nucleotide exchange factor 4)
- HSPA5 (heat shock protein family A (Hsp70) member 5)
- TRIB3 (tribbles pseudokinase 3)
- ATM (ATM serine/threonine kinase)
